Organism: Homo sapiens
Source: Harmonizome dataset GO Biological Process Annotations 2023
Set type: biological process
Association: gene-biological process associations from curated gene annotations
Measurement: association by literature curation

Genes (41):
AGPAT1, AGPAT2, AXL, CASP8, CD24, CD74, CDC37, CYLD, GAS6, HIPK1, IGF2BP1, IKBKB, IKBKE, IL36RN, IL7, IRAK1, IRAK2, IRAK3, MAPKAPK2, MIB2, OTULIN, PALM3, PTPN1, PTPN11, PTPN2,
PTPN6, PTPRC, PYCARD, SHARPIN, SIGIRR, SPATA2, SPHK1, SPPL2A, SPPL2B, SYK, TBK1, TNFAIP3, TRIM44, TSLP, ULK1, VRK2

Gene list: regulation of cytokine-mediated signaling pathway
Any process that modulates the frequency, rate or extent of the cytokine mediated signaling pathway. (Gene Ontology, GO_0001959)
Link: http://amigo.geneontology.org/amigo/term/GO_0001959
